Organism: Arabidopsis thaliana
Source: Gene Ontology annotations
Aspect: biological process
Evidence codes: IBA biological aspect of ancestor

Genes annotated directly (3):
- EB1a: involved in, IBA
- EB1B (end binding protein 1B): involved in, IBA
- EB1C (end binding protein 1C): involved in, IBA

GO term: protein localization to microtubule
A process in which a protein is transported to, or maintained at, a microtubule.
Identifier: GO:0035372
Synonyms: protein localisation to microtubule
Parent terms: is a protein localization to microtubule cytoskeleton
